# negative regulation of Notch signaling pathway (GO:0045746)

Organism: Drosophila melanogaster
Source: FlyEnrichr library GO Biological Process GeneRIF
Set type: genes linked to the term through PubMed papers that mention both

Genes (18):
Su(H), CoRest, rn, heph, dx, trr, Sxl, brat, pzg, N, Act42A, EcR, e(r), Sirt1, Hrb27C, alphaTub84B, shrb, numb
